mitochondrial short-chain enoyl-CoA hydratase 1 deficiency
Danio rerio, Alliance of Genome Resources disease annotations

A mitochondrial metabolism disease characterized by a spectrum of phenotypes including delayed psychomotor development, neurodegeneration, increased lactic acid, brain lesions in the basal ganglia, and dystonia that has material basis in homozygous or compound heterozygous mutation in the ECHS1 gene on chromosome 10q26.3.

Identifier: DOID:0070540
Synonyms: ECHS1D; ECHS1-RELATED CONDITION; ECHS1-RELATED DISORDERS
Parent terms: is a autosomal recessive disease; is a lipid metabolism disorder; is a Leigh disease; is a amino acid metabolic disorder
Evidence codes: IEA electronic annotation

Associated genes (1):
- echs1 (enoyl-CoA hydratase, short chain 1): implicated via orthology, IEA based on ECHS1 (Hsa), Echs1 (Mmu)
